Organism: Homo sapiens
Source: DSigDB
Evidence: ChEMBL activity

Targets (2):
- KDM4A (lysine demethylase 4A): Potency 31622.8 nM
- NFE2L2 (NFE2 like bZIP transcription factor 2): Potency 5804.8 nM

Compound: CHEMBL1287983
